calcium-release channel activity (GO:0015278)
Danio rerio, FishEnrichr library GO Molecular Function 2018

Set type: genes annotated to a Gene Ontology molecular function

Genes (18):
jph2 ryr3 tpcn2 si:ch211-146m13 mcoln1a itpr2 trpa1b ryr1a jph3b mcoln1b ryr2b jph1a itpr1b trpa1a itpr3 jph1b mcoln3a ryr1b
